Phenotype: Limited elbow flexion
Species: Homo sapiens
Database: Human Phenotype Ontology gene annotations
Identifier: HP:0006376
Parent terms: is a Limited elbow movement
Child terms with annotated genes: Limited elbow flexion/extension (3); Fixed elbow flexion (5)

Genes with this phenotype in their diseases (5):
- FZD2 (frizzled class receptor 2): autosomal dominant omodysplasia (OMIM:164745)
- GPC6 (glypican 6): autosomal recessive omodysplasia (OMIM:258315)
- MYOT (myotilin): Distal myotilinopathy (ORPHA:98911, frequent)
- PTH1R (parathyroid hormone 1 receptor): Eiken syndrome (ORPHA:79106, very frequent)
- SLC26A2 (solute carrier family 26 member 2): multiple epiphyseal dysplasia type 4 (OMIM:226900)

Further genes annotated to more specific terms (6):
ASXL1, CHST3, KCNK9, LMX1B, STXBP1, THOC2
